Set: GOMF_PHOSPHATIDYLINOSITOL_BISPHOSPHATE_BINDING
Species: Homo sapiens
Database: MSigDB 2026.2.Hs, GO molecular function
Description: phosphatidylinositol bisphosphate binding
Exact source: GO:1902936

Members (124):
- GAB2 (GRB2 associated binding protein 2)
- TRPM3 (transient receptor potential cation channel subfamily M member 3)
- EXOC7 (exocyst complex component 7)
- TWF1 (twinfilin actin binding protein 1)
- ACTN2 (actinin alpha 2)
- PLEKHA4 (pleckstrin homology domain containing A4)
- GBF1 (golgi brefeldin A resistant guanine nucleotide exchange factor 1)
- ACAP2 (ArfGAP with coiled-coil, ankyrin repeat and PH domains 2)
- PIKFYVE (phosphoinositide kinase, FYVE-type zinc finger containing)
- SYT10 (synaptotagmin 10)
- TTPAL (alpha tocopherol transfer protein like)
- KCNJ3 (potassium inwardly rectifying channel subfamily J member 3)
- FCHO2 (FCH and mu domain containing endocytic adaptor 2)
- WIPI2 (WD repeat domain, phosphoinositide interacting 2)
- TPCN1 (two pore segment channel 1)
- ALOX15 (arachidonate 15-lipoxygenase)
- CLVS1 (clavesin 1)
- WDR45 (WD repeat domain 45)
- AVIL (advillin)
- DEFB4A (defensin beta 4A)
- CLVS2 (clavesin 2)
- GSDMC (gasdermin C)
- ADAP1 (ArfGAP with dual PH domains 1)
- HIP1 (huntingtin interacting protein 1)
- AKT1 (AKT serine/threonine kinase 1)
- SDCBP (syndecan binding protein)
- TULP1 (TUB like protein 1)
- PHLDA3 (pleckstrin homology like domain family A member 3)
- SNX21 (sorting nexin family member 21)
- GSDMA (gasdermin A)
- PICALM (phosphatidylinositol binding clathrin assembly protein)
- PIRT (phosphoinositide interacting regulator of transient receptor potential channels)
- TPCN2 (two pore segment channel 2)
- PLEKHA1 (pleckstrin homology domain containing A1)
- PLA2G4E (phospholipase A2 group IVE)
- STING1 (stimulator of interferon response cGAMP interactor 1)
- FZD7 (frizzled class receptor 7)
- SNX18 (sorting nexin 18)
- KCNJ2 (potassium inwardly rectifying channel subfamily J member 2)
- KCNH1 (potassium voltage-gated channel subfamily H member 1)
- HIP1R (huntingtin interacting protein 1 related)
- GSDME (gasdermin E)
- LDLRAP1 (low density lipoprotein receptor adaptor protein 1)
- TWF2 (twinfilin actin binding protein 2)
- ANXA8 (annexin A8)
- SYT5 (synaptotagmin 5)
- KCNQ1 (potassium voltage-gated channel subfamily Q member 1)
- MAPKAP1 (MAPK associated protein 1)
- WIPI1 (WD repeat domain, phosphoinositide interacting 1)
- SYTL2 (synaptotagmin like 2)
- ADAP2 (ArfGAP with dual PH domains 2)
- SCIN (scinderin)
- FRMPD4 (FERM and PDZ domain containing 4)
- SNX3 (sorting nexin 3)
- ZFYVE1 (zinc finger FYVE-type containing 1)
- LAPTM4B (lysosomal protein transmembrane 4 beta)
- OSBPL2 (oxysterol binding protein like 2)
- PLCZ1 (phospholipase C zeta 1)
- KRIT1 (KRIT1 ankyrin repeat containing)
- RAG2 (recombination activating 2)
- SYT1 (synaptotagmin 1)
- CGAS (cyclic GMP-AMP synthase)
- PLCD1 (phospholipase C delta 1)
- WASHC2C (WASH complex subunit 2C)
- CFL1 (cofilin 1)
- ATP13A2 (ATPase cation transporting 13A2)
- MTSS2 (MTSS I-BAR domain containing 2)
- RPH3A (rabphilin 3A)
- ANXA2 (annexin A2)
- AMER2 (APC membrane recruitment protein 2)
- WDR45B (WD repeat domain 45B)
- PLEKHA5 (pleckstrin homology domain containing A5)
- DNM1 (dynamin 1)
- RAB35 (RAB35, member RAS oncogene family)
- GSDMB (gasdermin B)
- PFN2 (profilin 2)
- FCHSD1 (FCH and double SH3 domains 1)
- SNX14 (sorting nexin 14)
- ARAP3 (ArfGAP with RhoGAP domain, ankyrin repeat and PH domain 3)
- NCF1 (neutrophil cytosolic factor 1)
- GSDMD (gasdermin D)
- RS1 (retinoschisin 1)
- MAPT (microtubule associated protein tau)
- MYO1B (myosin IB)
- GRAMD2A (GRAM domain containing 2A)
- TTPA (alpha tocopherol transfer protein)
- OBSCN (obscurin, cytoskeletal calmodulin and titin-interacting RhoGEF)
- SNAP91 (synaptosome associated protein 91)
- VILL (villin like)
- SESTD1 (SEC14 and spectrin domain containing 1)
- FCHSD2 (FCH and double SH3 domains 2)
- MARK1 (microtubule affinity regulating kinase 1)
- GSN (gelsolin)
- KIF16B (kinesin family member 16B)
- PARD3 (par-3 family cell polarity regulator)
- RLBP1 (retinaldehyde binding protein 1)
- TULP3 (TUB like protein 3)
- AMER1 (APC membrane recruitment protein 1)
- HCN1 (hyperpolarization activated cyclic nucleotide gated potassium channel 1)
- SVIL (supervillin)
- SNX5 (sorting nexin 5)
- JPH2 (junctophilin 2)
- PLEK (pleckstrin)
- VIL1 (villin 1)
- DNM2 (dynamin 2)
- COMMD1 (copper metabolism domain containing 1)
- TIRAP (TIR domain containing adaptor protein)
- PLEKHA2 (pleckstrin homology domain containing A2)
- CHMP3 (charged multivesicular body protein 3)
- SLC9A1 (solute carrier family 9 member A1)
- PLEK2 (pleckstrin 2)
- PFN1 (profilin 1)
- PLCB1 (phospholipase C beta 1)
- SDCBP2 (syndecan binding protein 2)
- SNX20 (sorting nexin 20)
- SYT9 (synaptotagmin 9)
- SYT7 (synaptotagmin 7)
- MYO1G (myosin IG)
- DAPP1 (dual adaptor of phosphotyrosine and 3-phosphoinositides 1)
- SH3PXD2B (SH3 and PX domains 2B)
- EXOC1 (exocyst complex component 1)
- CAPG (capping actin protein, gelsolin like)
- FLII (FLII actin remodeling protein)
- KCNJ1 (potassium inwardly rectifying channel subfamily J member 1)
